Gene set: PC(20:4(8Z,11Z,14Z,17Z)/20:4(8Z,11Z,14Z,17Z))
Species: Homo sapiens
Database: Harmonizome dataset HMDB Metabolites of Enzymes
Link: http://www.hmdb.ca/metabolites/HMDB08477
Set type: metabolite
Association: protein-metabolite associations by manual literature curation
Measurement: association by literature curation

Genes (77):
- ABCB4 (ATP binding cassette subfamily B member 4)
- APOA5 (apolipoprotein A5)
- ARFGAP1 (ARF GTPase activating protein 1)
- ATP10A (ATPase phospholipid transporting 10A (putative))
- ATP10B (ATPase phospholipid transporting 10B (putative))
- ATP10D (ATPase phospholipid transporting 10D (putative))
- ATP11A (ATPase phospholipid transporting 11A)
- ATP11B (ATPase phospholipid transporting 11B (putative))
- ATP11C (ATPase phospholipid transporting 11C (ATP11C blood group))
- ATP8A1 (ATPase phospholipid transporting 8A1)
- ATP8A2 (ATPase phospholipid transporting 8A2)
- ATP8B1 (ATPase phospholipid transporting 8B1)
- ATP8B2 (ATPase phospholipid transporting 8B2)
- ATP8B3 (ATPase phospholipid transporting 8B3)
- ATP8B4 (ATPase phospholipid transporting 8B4 (putative))
- ATP9A (ATPase phospholipid transporting 9A)
- BDH1 (3-hydroxybutyrate dehydrogenase 1)
- CEPT1 (choline/ethanolamine phosphotransferase 1)
- CHKA (choline kinase alpha)
- CHPT1 (choline phosphotransferase 1)
- CLC (Charcot-Leyden crystal galectin)
- LCAT (lecithin-cholesterol acyltransferase)
- LPCAT1 (lysophosphatidylcholine acyltransferase 1)
- LPCAT2 (lysophosphatidylcholine acyltransferase 2)
- LPCAT3 (lysophosphatidylcholine acyltransferase 3)
- LRAT (lecithin retinol acyltransferase)
- LYPLA1 (lysophospholipase 1)
- LYPLA2 (lysophospholipase 2)
- MOGAT2 (monoacylglycerol O-acyltransferase 2)
- PCTP (phosphatidylcholine transfer protein)
- PCYT1A (phosphate cytidylyltransferase 1A, choline)
- PCYT1B (phosphate cytidylyltransferase 1B, choline)
- PEBP1 (phosphatidylethanolamine binding protein 1)
- PEBP4 (phosphatidylethanolamine binding protein 4)
- PEMT (phosphatidylethanolamine N-methyltransferase)
- PITPNA (phosphatidylinositol transfer protein alpha)
- PITPNB (phosphatidylinositol transfer protein beta)
- PITPNM1 (phosphatidylinositol transfer protein membrane associated 1)
- PITPNM2 (phosphatidylinositol transfer protein membrane associated 2)
- PITPNM3 (PITPNM family member 3)
- PLA2G10 (phospholipase A2 group X)
- PLA2G12A (phospholipase A2 group XIIA)
- PLA2G12B (phospholipase A2 group XIIB)
- PLA2G15 (phospholipase A2 group XV)
- PLA2G1B (phospholipase A2 group IB)
- PLA2G2A (phospholipase A2 group IIA)
- PLA2G2C (phospholipase A2 group IIC)
- PLA2G2D (phospholipase A2 group IID)
- PLA2G2E (phospholipase A2 group IIE)
- PLA2G2F (phospholipase A2 group IIF)
- PLA2G3 (phospholipase A2 group III)
- PLA2G4A (phospholipase A2 group IVA)
- PLA2G4B (phospholipase A2 group IVB)
- PLA2G4C (phospholipase A2 group IVC)
- PLA2G4D (phospholipase A2 group IVD)
- PLA2G4E (phospholipase A2 group IVE)
- PLA2G4F (phospholipase A2 group IVF)
- PLA2G5 (phospholipase A2 group V)
- PLA2G6 (phospholipase A2 group VI)
- PLB1 (phospholipase B1)
- PLCD3 (phospholipase C delta 3)
- PLD1 (phospholipase D1)
- PLD2 (phospholipase D2)
- PLD3 (phospholipase D family member 3)
- PLD4 (phospholipase D family member 4)
- PLD6 (phospholipase D family member 6)
- PLSCR1 (phospholipid scramblase 1)
- PLSCR2 (phospholipid scramblase 2)
- PLSCR3 (phospholipid scramblase 3)
- PLSCR4 (phospholipid scramblase 4)
- PLSCR5 (phospholipid scramblase family member 5)
- PLTP (phospholipid transfer protein)
- PNPLA6 (patatin like domain 6, lysophospholipase)
- PTDSS1 (phosphatidylserine synthase 1)
- SCGB1A1 (secretoglobin family 1A member 1)
- SGMS1 (sphingomyelin synthase 1)
- SGMS2 (sphingomyelin synthase 2)
